# phosphoric diester hydrolase activity

Organism: Escherichia coli K-12
Source: Gene Ontology annotations
Aspect: molecular function
Evidence codes: IBA biological aspect of ancestor; IDA direct assay; IEA electronic annotation

Catalysis of the hydrolysis of a phosphodiester to give a phosphomonoester and a free hydroxyl group.

Genes annotated directly (3):
- nfo (endonuclease IV): enables, IDA PMID:2453510; IBA
- yaeI (phosphodiesterase YaeI): enables, IDA PMID:15808744
- yfcE (phosphodiesterase YfcE): enables, IDA PMID:15808744; IDA PMID:17586769; IDA PMID:18757371; IBA

Genes annotated directly: enables, IEA (5):
- phnP (5-phospho-alpha-D-ribosyl 1,2-cyclic phosphate phosphodiesterase)
- thpR (RNA 2',3'-cyclic phosphodiesterase)
- glpQ (glycerophosphoryl diester phosphodiesterase GlpQ)
- glnD (protein-PII uridylyltransferase/uridylyl-removing enzyme)
- ugpQ (glycerophosphodiester phosphodiesterase UgpQ)

Further genes annotated to more specific terms (21):
acpH bluF cca clsB cpdA cpdB csrD dosP pdeA pdeB pdeC pdeD pdeF pdeG pdeH pdeI pdeK pdeL pdeN pdeR rflP

Identifier: GO:0008081
Parent terms: is a phosphoric ester hydrolase activity
Child terms with annotated genes: cyclic-nucleotide phosphodiesterase activity (4); D-type glycerophospholipase activity (1); RNA 2',3'-cyclic 3'-phosphodiesterase activity (1); [acyl-carrier-protein] phosphodiesterase activity (1); glycerophosphodiester phosphodiesterase activity (2); glycerophosphocholine phosphodiesterase activity (1); glycerophosphoinositol glycerophosphodiesterase activity (1); cyclic-guanylate-specific phosphodiesterase activity (16); phosphoribosyl 1,2-cyclic phosphate phosphodiesterase activity (1)
